congenital nystagmus 1
Xenopus laevis, Alliance of Genome Resources disease annotations

A congenital nystagmus that has material basis in mutation in the FRMD7 gene (FERM domain-containing-7) on chromosome Xq26.

Identifier: DOID:0111790
Synonyms: congenital motor nystagmus; congenital motor nystagmus 1; FRMD7-related condition; FRMD7-RELATED DISORDERS; FRMD7-related infantile nystagmus; NYS1
Parent terms: is a X-linked recessive disease; is a congenital nystagmus
Evidence codes: IEA electronic annotation

Associated genes (2):
- frmd7.L (FERM domain containing 7 L homeolog): implicated via orthology, IEA based on FRMD7 (Hsa)
- frmd7.S (FERM domain containing 7 S homeolog): implicated via orthology, IEA based on FRMD7 (Hsa)
